# Psoriasiform acanthosis

Organism: Homo sapiens
Source: Human Phenotype Ontology gene annotations

A type of epidermal acanthosis characterized by regular elongated rete ridges.

Genes with this phenotype in their diseases (4):
- DCLRE1C (DNA cross-link repair 1C): Omenn syndrome (OMIM:603554, 1/1)
- RAG1 (recombination activating 1): Omenn syndrome (OMIM:603554, 1/1)
- RAG2 (recombination activating 2): Omenn syndrome (OMIM:603554, 1/1)
- SPINK5 (serine peptidase inhibitor Kazal type 5): Netherton syndrome (OMIM:256500, 3/3)

Identifier: HP:0025817
Synonyms: Psoriasiform epidermal hyperplasia; Psoriasiform epidermis; Psoriasiform hyperplasia
Parent terms: is a Epidermal acanthosis
